Organism: Escherichia coli K-12
Source: Gene Ontology annotations
Aspect: biological process
Evidence codes: IBA biological aspect of ancestor; IDA direct assay; IEA electronic annotation; IGI genetic interaction; IMP mutant phenotype

Genes annotated directly (8):
- amiD (N-acetylmuramoyl-L-alanine amidase D): involved in, IDA PMID:17526703; IEA
- ampH: involved in, IMP PMID:22001512
- mltA (membrane-bound lytic murein transglycosylase A): acts upstream of or within, IDA PMID:23421439; IDA PMID:8288527 | involved in, IBA
- mltB (membrane-bound lytic murein transglycosylase B): acts upstream of or within, IDA PMID:18700763; IMP PMID:7476170; IDA PMID:7789526 | involved in, IBA
- mltC (membrane-bound lytic murein transglycosylase C): acts upstream of or within, IDA PMID:9158737
- mltF (membrane-bound lytic murein transglycosylase F): acts upstream of or within, IDA PMID:18234673 | involved in, IBA
- mpaA (murein tripeptide amidase A): acts upstream of or within, IGI with mpl PMID:12511517 | involved in, IMP PMID:12511517; IEA
- slt (soluble lytic murein transglycosylase): acts upstream of or within, IMP PMID:1400320; IMP PMID:1938883; IDA PMID:25480295; IDA PMID:357; 1 more

Genes annotated directly: involved in, IEA (7):
- amiA (N-acetylmuramoyl-L-alanine amidase A)
- amiB (N-acetylmuramoyl-L-alanine amidase B)
- amiC (N-acetylmuramoyl-L-alanine amidase C)
- ampD (1,6-anhydro-N-acetylmuramoyl-L-alanine amidase)
- rrrD (lysozyme)
- rrrQ (putative lysozyme)
- yegX (putative glycosyl hydrolase YegX)

GO term: peptidoglycan catabolic process
The chemical reactions and pathways resulting in the breakdown of peptidoglycans, any of a class of glycoconjugates found in bacterial cell walls and consisting of long glycan strands of alternating residues of beta-(1,4) linked N-acetylglucosamine and N-acetylmuramic acid, cross-linked by short peptides.
Identifier: GO:0009253
Synonyms: murein catabolic process; murein catabolism; peptidoglycan breakdown; peptidoglycan catabolism; peptidoglycan degradation
Parent terms: is a peptidoglycan metabolic process; is a glycosaminoglycan catabolic process
